Organism: Rattus norvegicus
Source: Rat Genome Database Pathway Ontology annotations
Evidence codes: IEA electronic annotation; ISO sequence orthology

Genes annotated directly: IEA from KEGG (14):
Acy3, Aldh1a1, Aldh1a3, Aldh1a7, Aldh1b1, Aldh3a2, Aldh3b1, Aldh7a1, Aldh9a1, Aspa, Ddc, Hemk1, Maob, Mettl6

Genes annotated directly: IEA from KEGG; ISO from SMPDB (11):
- Hal (histidine ammonia lyase)
- Cndp1 (carnosine dipeptidase 1)
- Maoa (monoamine oxidase A)
- Aldh2 (aldehyde dehydrogenase 2 family member)
- Uroc1 (urocanate hydratase 1)
- Hdc (histidine decarboxylase)
- Ftcd (formimidoyltransferase cyclodeaminase)
- Hnmt (histamine N-methyltransferase)
- Aldh3a1 (aldehyde dehydrogenase 3 family, member A1)
- Amdhd1 (amidohydrolase domain containing 1)
- Aoc1 (amine oxidase, copper containing 1)

Genes annotated directly: ISO from SMPDB (6):
Cndp2 Carnmt1 Hars1 Prmt3 Hars2 Carns1

Pathway: histidine metabolic pathway
Those metabolic reactions involved in the synthesis, utilization and/or degradation of histidine, an essential amino acid which can act as either a proton donor or a proton acceptor. While the synthesis and degradation pathways of histidine are present in microorganisms, histidine can be acted upon by eukaryotic enzymes. Histidine is the precursor of histamine, is involved in immune responses and also acts as a neurotransmitter.
Identifier: PW:0000051
Parent terms: is a hydrophilic amino acid metabolic pathway; is a amino acid metabolic pathway (KEGG)
